OCA2 (Homo sapiens): relations recorded in curated interaction databases

OCA2 interacts with ATF2 (BIND) [PMID 15546613]; ATP13A2 (IntAct/BioGRID) [PMID 22645275]; CHRNB2 (BioGRID) [PMID 33961781]; CHRND (IntAct/BioGRID) [PMID 28514442, 33961781]; CREB1 (BIND) [PMID 15688015]; E2F1 (BIND) [PMID 11799066, 11799067]; E2F4 (BIND) [PMID 11799066, 11799067, 15525513, 15782160]; HTR3A (IntAct/BioGRID) [PMID 28514442, 33961781]; JUN (BIND) [PMID 15546613, 15688015]; JUND (BIND) [PMID 15688015]; POLR2A (BIND) [PMID 15899964]; RBL2 (BIND) [PMID 15525513]; TAF1 (BIND) [PMID 15899964, 15988478].